Disease: autosomal recessive chronic granulomatous disease 4
Species: Homo sapiens
Database: Rat Genome Database disease ontology annotations
Description: A chronic granulomatous disease characterized by autosomal recessive inheritance that has material basis in mutation in the CYBA gene on chromosome 16q24.2.
Identifier: DOID:0070193
Synonyms: autosomal recessive chronic granulomatous disease cytochrome b-negative; autosomal recessive cytochrome b-negative CGD; CGD4; CGD due to deficiency of the alpha subunit of cytochrome b; chronic granulomatous disease due to deficiency of CYBA; chronic granulomatous disease due to deficiency of the alpha subunit of cytochrome B
Parent terms: is a autosomal recessive disease; is a chronic granulomatous disease
Evidence codes: EXP inferred from experiment; IAGP association of genotype and phenotype

Genes annotated directly (1):
- CYBA (cytochrome b-245 alpha chain): EXP from CTD; IAGP from ClinVar; IAGP from OMIM; 14 more
